Set: sarcomere organization (GO:0045214)
Species: Caenorhabditis elegans
Database: WormEnrichr library GO Biological Process 2018
Set type: genes annotated to a Gene Ontology biological process

Genes (17):
aipl-1, chn-1, dyb-1, dyc-1, dys-1, mup-2, slo-1, stn-1, tnt-2, tnt-3, tnt-4, unc-22, unc-27, unc-45, unc-78, unc-89, unc-94
